Eicosanoid Metabolism Via Cytochrome P450 Monooxygenases Pathway WP4720
Homo sapiens, Enrichr library WikiPathway 2023 Human

Set type: genes taking part in a curated pathway
Resource: https://www.wikipathways.org/

Genes (9):
- CYP4F2 (cytochrome P450 family 4 subfamily F member 2)
- CYP4A22 (cytochrome P450 family 4 subfamily A member 22)
- CYP2C18 (cytochrome P450 family 2 subfamily C member 18)
- CYP2C8 (cytochrome P450 family 2 subfamily C member 8)
- EPHX2 (epoxide hydrolase 2)
- PPARA (peroxisome proliferator activated receptor alpha)
- CYP4F12 (cytochrome P450 family 4 subfamily F member 12)
- PPARG (peroxisome proliferator activated receptor gamma)
- CYP4A11 (cytochrome P450 family 4 subfamily A member 11)
